Organism: Homo sapiens
Source: Harmonizome dataset GTEx Tissue-Specific Aging Signatures
Set type: tissue sample
Association: gene-tissue sample associations by differential expression of gene across tissue samples
Measurement: gene expression by RNA-seq

Increased expression (221):
SLC2A3, PPP1R15A, LINC02232, PYHIN1, ZFP36, NEDD9, KLF6, DLL4, FMO3, SPRY1, PI16, DUSP5, MAFF, ZNF460, JUN, CCN1, STC1, GRM7, RRN3P2, ATF3, TRDN, TNFRSF10A, NAP1L5, ZNF331, ZFP36L1,
MFAP4, KCNE4, RNF122, DEPP1, FGF7, ASXL3, UPP1, SLCO4A1-AS1, HBA2, SLC22A15, FBXW4P1, ATXN7, C2CD4B, ITPRIP, BST1, MAP3K20-AS1, CBARP, CH25H, CCDC9, EGLN1, GEM, UBC, GADD45A, HBB, TM4SF1,
GADD45B, PLK3, SNAPC1, ICAM2, SRSF3, NR4A3, CREM, TRAF3IP2-AS1, ETS2, SLC6A15, JUND, SRGN, INPP5D, KCNJ15, EYA4, SH3RF1, BHLHE40, HES1, PCDH10, UIMC1, ZNF484, IGFN1, ZBTB18, ZNF267, TCIM,
DDIT3, LOC105375166, CDR2, RLIM, MBNL2, PDCD1LG2, MIR4435-2HG, DUXAP8, ARID5A, MALAT1, CLEC1A, PPIL4, HHATL, TCEAL9, LEPR, TPM4, KLF2, TAS2R31, PER1, ZUP1, CDKN2A, STEAP1B, NOX4, PTGIR, SERPINE1,
RADX, CDK17, STK38L, GDF15, CCNL1, CDKN1A, RELT, PLAC4, USP36, VEGFC, TNFRSF10B, ZBTB21, C1orf198, JMJD6, BTG3, LINC-PINT, AREG, HBEGF, STING1, GBP1, CLDN5, MX2, LINC01679, RSRC2, REC8,
NRP2, PAPPA, CLEC2B, PRR29, GDF6, OSM, TFPI2, CXCL9, RSPO4, NR4A1, LRRFIP1, FAM131A, DUSP1, CD74, PELO, MYH9, KIF25, CD55, SCN1B, SLIT3, TNFAIP3, CHSY3, PTP4A3, KCND2, TAGLN2,
FXYD5, BTG1, ERICH4, SDE2, DACT1, BHLHE40-AS1, SERTAD3, PNRC2, RASSF1, BEX5, COLEC11, HSPB1, EGR1, TKTL1, ARHGEF39, MYCT1, MINDY4, SOCS3, EPHA6, CHST11, TSNAX, HDC, RLF, THBS4, IL6,
MYADM, ATP8B4, GIMAP5, TREM1, CCL3, LRRC32, PLS3, ARL5B, EGFR-AS1, ID4, WDFY1, HTR1F, RGS16, MSC-AS1, HSPA5, NR1D1, NR4A2, TNFSF14, ANKRD37, TNFRSF10C, HLA-DRB1, PIGA, DNAJB5, SAP30, FGL2,
ARAP1-AS2, NEGR1, C16orf95-DT, WWTR1, HBA1, UCHL1, SMOC2, BCHE, H19, PCDH9, FOS, NFE2L2, HLA-DPA1, CSRNP1, TNFSF13B, GREM1, MKNK1-AS1, NLRP3, CCDC3, HAS1, ZBTB20

Decreased expression (225):
NOA1, HPS6, CSTF1, MOCS3, CYB561D1, PTPRF, SMG8, JPT2, QARS1, REPIN1, COG8, SLC25A23, HIF1AN, PPP1R1B, C2orf68, ZBTB7B, TIGD5, PSKH1, VPS51, RIOX1, SGPL1, DNAAF2, SOCS7, SLC39A9, DCAF11,
SCAP, VAPB, UNC79, VPS26B, ETAA1, TBC1D13, STARD7, ZBTB26, EDC3, ZNF302, ZFP3, COA5, ZNF768, GTF3C4, PIANP, ACVR2B, EEF2, ZNNT1, ZNF740, IP6K1, RETREG2, CLP1, RPUSD2, NIF3L1, SPRING1,
PTPN3, ZBTB39, CNOT11, MAD2L1BP, UBQLN1-AS1, PYGO2, TMEM129, TIMCC, ASB7, UMPS, RNF26, RANBP6, RNF170, ZNF518B, NCAPD2, MAVS, BCDIN3D, ARHGAP35, DCLRE1A, CLPX, TBCC, RPP25L, CPT2, UNC119B, DBR1,
TYSND1, NF2, RCHY1, AGPAT3, WDCP, BDH1, PARS2, HYLS1, TOR2A, FZD9, GCC1, LINC02983, JRK, PRMT6, NHLRC1, SLC25A10, TGIF2-RAB5IF, CTDSP2, AGAP1, HNRNPUL2, MBTPS1, CHTF8, ZNF581, SBNO1, ANKEF1,
GSPT2, PPP1R16A, GPAA1, AHCY, SLC37A4, GID8, MPST, ZNF48, MYH14, RAD17, MOV10L1, APEH, LETMD1, ZSWIM1, ZNF285, ZNF671, CLCN3, C8orf82, RGP1, RAB40C, ABHD8, DANCR, RPUSD3, ZNF169, NMT1,
ZNF382, FASTKD5, BTBD2, SHMT1, OPLAH, TTLL12, USP3, RTL10, DGCR8, ZSWIM3, GOSR1, TMEM186, PEX11B, C1orf56, PIGS, TIRAP, RETREG3, SPRYD4, PDPK1, PHB2, GATD1, DIDO1, EXOC7, SLC39A11, NSD1,
MGAT4B, GSTA4, BOLA1, NEO1, PLPP6, TFIP11, LENG9, POLR2B, CHAMP1, HCG11, INTS5, MRPL45, HACL2, ZNF517, GCNA, GVQW3, CLDN2, ACSS2, KLHDC10, WDR24, TRMT5, AKAP1, SPMIP8, LSS, CAPN10-DT,
MAZ, SPATA2, ZNF69, ADNP, KLHDC3, MTA1-DT, PGBD4, LRP10, XKR8, RPA1, MON1B, PIGV, NPRL3, MASP2, KCNIP3, TSSK4, TOM1L2, ZNF175, UBE3B, EDRF1, TST, ZC3H4, IMPA2, RABL6, VPS33A,
EPB41, MKRN1, LINC01963, ASF1A, AMER1, ZNF607, MAP10, ECI1, FMNL1-AS1, LRIG1, PARP1, BAHD1, TBC1D14, CABLES1, ERLIN2, BRF2, NBPF3, SRSF8, HADH, PAIP2B, DDX28, ADGRA3, UBE4B, SRD5A1, GLE1

Gene set: GTEx Breast 20-29 vs 60-69
aging signature described by "GTEx [Tissue] [Background Age] vs [Sample Age]" (Genotype Tissue Expression)
